Organism: Homo sapiens
Source: Gene Ontology annotations
Aspect: biological process
Evidence codes: IEA electronic annotation

Genes annotated directly (1):
- ADORA1 (adenosine A1 receptor): involved in, IEA

GO term: positive regulation of nucleoside transport
Any process that activates or increases the frequency, rate or extent of the directed movement of a nucleoside into, out of or within a cell, or between cells, by means of some agent such as a transporter or pore.
Identifier: GO:0032244
Synonyms: up regulation of nucleoside transport; up-regulation of nucleoside transport; upregulation of nucleoside transport
Parent terms: is a positive regulation of nucleobase-containing compound transport; is a regulation of nucleoside transport
Regulates: positively regulates nucleoside transport
